Organism: Homo sapiens
Source: Alliance of Genome Resources disease annotations
Evidence codes: IAGP association of genotype and phenotype

Associated genes (1):
- ACVR2B (activin A receptor type 2B): implicated, IAGP

Disease: visceral heterotaxy 4
A visceral heterotaxy that is has material basis in heterozygous mutation in the ACVR2B gene on chromosome 3p22.
Identifier: DOID:0051019
Synonyms: HTX4; Visceral Heterotaxy 4, Autosomal
Parent terms: is a visceral heterotaxy
